Organism: Homo sapiens
Source: Harmonizome dataset Sanger Dependency Map Cancer Cell Line Proteomics
Set type: cell line
Association: gene-cell line associations by differential expression of genes across cell lines
Measurement: protein expression by mass spectrometry

Higher abundance (99):
- PTGES2 (prostaglandin E synthase 2)
- HTRA2 (HtrA serine peptidase 2)
- CSTF2 (cleavage stimulation factor subunit 2)
- TAF12 (TATA-box binding protein associated factor 12)
- TOR1AIP1 (torsin 1A interacting protein 1)
- METTL1 (methyltransferase 1, tRNA methylguanosine)
- CALCOCO2 (calcium binding and coiled-coil domain 2)
- APOB (apolipoprotein B)
- SNAPC4 (small nuclear RNA activating complex polypeptide 4)
- HAUS3 (HAUS augmin like complex subunit 3)
- TMEM59 (transmembrane protein 59)
- RBM10 (RNA binding motif protein 10)
- MTHFD1L (methylenetetrahydrofolate dehydrogenase (NADP+ dependent) 1 like)
- NUP98 (nucleoporin 98 and 96 precursor)
- HRAS (HRas proto-oncogene, GTPase)
- SLC9A6 (solute carrier family 9 member A6)
- TAX1BP1 (Tax1 binding protein 1)
- PRPF19 (pre-mRNA processing factor 19)
- SPIN4 (spindlin family member 4)
- SDC4 (syndecan 4)
- KCNN4 (potassium calcium-activated channel subfamily N member 4)
- IFNGR1 (interferon gamma receptor 1)
- TNIP1 (TNFAIP3 interacting protein 1)
- IARS2 (isoleucyl-tRNA synthetase 2, mitochondrial)
- PHIP (PHIP subunit of CUL4-Ring ligase complex)
- SIPA1L3 (signal induced proliferation associated 1 like 3)
- BNIP3L (BCL2 interacting protein 3 like)
- PDK1 (pyruvate dehydrogenase kinase 1)
- PTPRF (protein tyrosine phosphatase receptor type F)
- ZCCHC8 (zinc finger CCHC-type containing 8)
- ZDHHC20 (zDHHC palmitoyltransferase 20)
- ITM2C (integral membrane protein 2C)
- NUP133 (nucleoporin 133)
- FBXO28 (F-box protein 28)
- GGA2 (golgi associated, gamma adaptin ear containing, ARF binding protein 2)
- AUP1 (AUP1 lipid droplet regulating VLDL assembly factor)
- HOXD3 (homeobox D3)
- TRIP12 (thyroid hormone receptor interactor 12)
- PLSCR3 (phospholipid scramblase 3)
- PTBP1 (polypyrimidine tract binding protein 1)
- KISS1 (KiSS-1 metastasis suppressor)
- CEP55 (centrosomal protein 55)
- APOE (apolipoprotein E)
- DIDO1 (death inducer-obliterator 1)
- EIF1B (eukaryotic translation initiation factor 1B)
- PRPF6 (pre-mRNA processing factor 6)
- TMEM41B (transmembrane protein 41B)
- EPHA2 (EPH receptor A2)
- SOAT1 (sterol O-acyltransferase 1)
- CDC5L (cell division cycle 5 like)
- CCDC167 (coiled-coil domain containing 167)
- CLP1 (cleavage factor polyribonucleotide kinase subunit 1)
- CSTF3 (cleavage stimulation factor subunit 3)
- APOC3 (apolipoprotein C3)
- APP (amyloid beta precursor protein)
- PHF10 (PHD finger protein 10)
- JAG1 (jagged canonical Notch ligand 1)
- SERINC1 (serine incorporator 1)
- AFAP1 (actin filament associated protein 1)
- MPZL1 (myelin protein zero like 1)
- PET117 (PET117 cytochrome c oxidase chaperone)
- MTFMT (mitochondrial methionyl-tRNA formyltransferase)
- APLP2 (amyloid beta precursor like protein 2)
- LDLR (low density lipoprotein receptor)
- NUP50 (nucleoporin 50)
- NT5C3A (5'-nucleotidase, cytosolic IIIA)
- SLC27A4 (solute carrier family 27 member 4)
- TMEM200A (transmembrane protein 200A)
- NCLN (nicalin)
- PSAP (prosaposin)
- SNF8 (SNF8 subunit of ESCRT-II)
- PTTG1IP (PTTG1 interacting protein)
- ZCCHC9 (zinc finger CCHC-type containing 9)
- RNF149 (ring finger protein 149)
- NUBP1 (NUBP iron-sulfur cluster assembly factor 1, cytosolic)
- HGFAC (HGF activator)
- RIF1 (replication timing regulatory factor 1)
- AHCTF1 (AT-hook containing transcription factor 1)
- ALB (albumin)
- DENND2A (DENN domain containing 2A)
- SLC23A3 (solute carrier family 23 member 3)
- HMGA1 (high mobility group AT-hook 1)
- SLC38A2 (solute carrier family 38 member 2)
- ITM2B (integral membrane protein 2B)
- FLVCR1 (FLVCR choline and heme transporter 1)
- HDAC7 (histone deacetylase 7)
- PI4KB (phosphatidylinositol 4-kinase beta)
- FLNB (filamin B)
- TNFRSF10A (TNF receptor superfamily member 10a)
- XRN2 (5'-3' exoribonuclease 2)
- ZBTB32 (zinc finger and BTB domain containing 32)
- ANKLE2 (ankyrin repeat and LEM domain containing 2)
- ABCB10 (ATP binding cassette subfamily B member 10)
- SRSF9 (serine and arginine rich splicing factor 9)
- TNFRSF10B (TNF receptor superfamily member 10b)
- ANTXR2 (ANTXR cell adhesion molecule 2)
- ATP6V1F (ATPase H+ transporting V1 subunit F)
- RIPK1 (receptor interacting serine/threonine kinase 1)
- NUP153 (nucleoporin 153)

Lower abundance (99):
- ACADS (acyl-CoA dehydrogenase short chain)
- ACTA2 (actin alpha 2, smooth muscle)
- ADD3 (adducin 3)
- AP3D1 (adaptor related protein complex 3 subunit delta 1)
- ARPIN (actin related protein 2/3 complex inhibitor)
- BCL11A (BCL11 transcription factor A)
- BTAF1 (B-TFIID TATA-box binding protein associated factor 1)
- BTNL8 (butyrophilin like 8)
- CAPNS2 (calpain small subunit 2)
- CDC23 (cell division cycle 23)
- CDC42BPB (CDC42 binding protein kinase beta)
- CHMP4A (charged multivesicular body protein 4A)
- CIAPIN1 (cytokine induced apoptosis inhibitor 1)
- COMMD9 (COMM domain containing 9)
- COMT (catechol-O-methyltransferase)
- COPS5 (COP9 signalosome subunit 5)
- CTSC (cathepsin C)
- DERA (deoxyribose-phosphate aldolase)
- DHX36 (DEAH-box helicase 36)
- DMBT1 (deleted in malignant brain tumors 1)
- ECH1 (enoyl-CoA hydratase 1)
- EIF2D (eukaryotic translation initiation factor 2D)
- ENOPH1 (enolase-phosphatase 1)
- ESRP2 (epithelial splicing regulatory protein 2)
- EXOC7 (exocyst complex component 7)
- FLJ31662
- FOXP1 (forkhead box P1)
- GAPVD1 (GTPase activating protein and VPS9 domains 1)
- GCC2 (GRIP and coiled-coil domain containing 2)
- GMFB (glia maturation factor beta)
- GPN1 (GPN-loop GTPase 1)
- GTF2E1 (general transcription factor IIE subunit 1)
- H2AC3P (H2A clustered histone 3, pseudogene)
- HAUS8 (HAUS augmin like complex subunit 8)
- HKDC1 (hexokinase domain containing 1)
- HMGN3-AS1 (HMGN3 antisense RNA 1)
- HSF1 (heat shock transcription factor 1)
- IPO9 (importin 9)
- KIF2A (kinesin family member 2A)
- LOC100653005
- LOC105376797
- LTA4H (leukotriene A4 hydrolase)
- MASTL (microtubule associated serine/threonine kinase like)
- MAT2B (methionine adenosyltransferase 2 non-catalytic beta subunit)
- MECR (mitochondrial trans-2-enoyl-CoA reductase)
- MEMO1 (mediator of cell motility 1)
- METTL16 (methyltransferase 16, RNA N6-adenosine)
- MIS18A (MIS18 kinetochore protein A)
- MYO15A (myosin XVA)
- NLGN1 (neuroligin 1)
- NNT (nicotinamide nucleotide transhydrogenase)
- NOL8 (nucleolar protein 8)
- NUDT1 (nudix hydrolase 1)
- OR4K3 (olfactory receptor family 4 subfamily K member 3 (gene/pseudogene))
- PCYT1A (phosphate cytidylyltransferase 1A, choline)
- PDXP (pyridoxal phosphatase)
- PEPD (peptidase D)
- PEX6 (peroxisomal biogenesis factor 6)
- PFAS (phosphoribosylformylglycinamidine synthase)
- PITPNB (phosphatidylinositol transfer protein beta)
- PKMYT1 (protein kinase, membrane associated tyrosine/threonine 1)
- PLAG1 (PLAG1 zinc finger)
- PPM1F (protein phosphatase, Mg2+/Mn2+ dependent 1F)
- PSMD10 (proteasome 26S subunit, non-ATPase 10)
- PTMS (parathymosin)
- RAP1GDS1 (Rap1 GTPase-GDP dissociation stimulator 1)
- RPAP3 (RNA polymerase II associated protein 3)
- RPIA (ribose 5-phosphate isomerase A)
- RPL36AL (ribosomal protein L36a like)
- RPS6KA3 (ribosomal protein S6 kinase A3)
- RPUSD2 (RNA pseudouridine synthase domain containing 2)
- RYBP (RING1 and YY1 binding protein)
- SAMD4B (sterile alpha motif domain containing 4B)
- SDSL (serine dehydratase like)
- SHMT2 (serine hydroxymethyltransferase 2)
- SLC39A11 (solute carrier family 39 member 11)
- STARD9 (StAR related lipid transfer domain containing 9)
- STK36 (serine/threonine kinase 36)
- STMN3 (stathmin 3)
- SYNE1 (spectrin repeat containing nuclear envelope protein 1)
- TCEA1 (transcription elongation factor A1)
- TIPIN (TIMELESS interacting protein)
- TIPRL (TOR signaling pathway regulator)
- TMEM65 (transmembrane protein 65)
- TMEM70 (transmembrane protein 70)
- TOE1 (target of EGR1, exonuclease)
- TRAPPC8 (trafficking protein particle complex subunit 8)
- TSNAX (translin associated factor X)
- UBE2M (ubiquitin conjugating enzyme E2 M)
- URI1 (URI1 prefoldin like chaperone)
- UROD (uroporphyrinogen decarboxylase)
- VPS25 (vacuolar protein sorting 25 homolog)
- WDR27 (WD repeat domain 27)
- WDR44 (WD repeat domain 44)
- YY1 (YY1 transcription factor)
- ZNF24 (zinc finger protein 24)
- ZNF346 (zinc finger protein 346)
- ZNF462 (zinc finger protein 462)
- ZPR1 (ZPR1 zinc finger)

Gene set: NUGC-3
cell line derived from Gastric Carcinoma Metastasis (Cell Model Passports, SIDM00572)
Link: https://cellmodelpassports.sanger.ac.uk/passports/SIDM00572
